Chymase (CYM)
Therapeutic Target Database, clinical trial target

Gene: CMA1
Synonyms: Mast cell protease I; CYH; Alpha-chymase
Class: Peptidase
EC number: EC 3.4.21.39
Function: Major secreted protease of mast cells with suspected roles in vasoactive peptide generation, extracellular matrix degradation, and regulation of gland secretion.

Drugs by highest clinical status
Phase 2: ASB17061 (modulator); BAY 11-42524 (inhibitor); BAY 1142524; JNJ-10311795 (inhibitor); SUN13834 (modulator)
Investigative: KM-01221 (inhibitor); Y-40613 (inhibitor); Rac-2q (inhibitor); Phenylalanylmethane (inhibitor); NK3201 (inhibitor); BCEAB (inhibitor); CHYMOSTATIN (inhibitor); SUN-C8257 (inhibitor); Benzylsulfinic Acid (inhibitor); 2-(N-Morpholino)-Ethanesulfonic Acid (inhibitor)
